Gene list: Heart-L1-Endothelial
Species: Homo sapiens
Database: Enrichr library Azimuth 2023
Set type: marker genes of a cell type
Resource: https://azimuth.hubmapconsortium.org/

Genes (9):
- ANO2 (anoctamin 2)
- EGFL7 (EGF like domain multiple 7)
- EMCN (endomucin)
- FLT1 (fms related receptor tyrosine kinase 1)
- IFI27 (interferon alpha inducible protein 27)
- LDB2 (LIM domain binding 2)
- MECOM (MDS1 and EVI1 complex locus)
- PECAM1 (platelet and endothelial cell adhesion molecule 1)
- PTPRB (protein tyrosine phosphatase receptor type B)
